regulation of dendritic spine maintenance
Homo sapiens, Harmonizome dataset GO Biological Process Annotations 2023

Any process that modulates the frequency, rate or extent of dendritic spine maintenance. (Gene Ontology, GO_1902950)

Link: http://amigo.geneontology.org/amigo/term/GO_1902950
Set type: biological process
Association: gene-biological process associations from curated gene annotations
Measurement: association by literature curation

Genes (9):
APOE, FCGR2B, FYN, GRIN2B, HOMER1, INS, NEDD9, PRNP, VPS35
